GO term: paracellular transport
Species: Xenopus tropicalis
Database: Gene Ontology annotations
Description: The directed movement of substance through the space in between adjacent cells, rather than through the cells themselves.
Identifier: GO:0160184
Parent terms: is a transport
Aspect: biological process
Evidence codes: IBA biological aspect of ancestor

Genes annotated directly: involved in, IBA (14):
- cldn15 (claudin 15, gene 1)
- cldn2 (claudin 2)
- cldn6.2 (claudin 6, gene 2)
- cldn17 (claudin 17 gene 1)
- cldn6 (claudin 6, gene 1)
- cldn17.3 (claudin 17 gene 3)
- cldn8.2 (claudin 8, gene 2)
- cldn8.3 (claudin 8, gene 3)
- cldn19 (claudin 19)
- cldn4 (claudin 4)
- cldn8.4 (claudin 8, gene 4)
- cldn8 (claudin 8, gene 1)
- cldn16 (claudin 16)
- LOC100496232
